Set: chemoattractant activity
Species: Homo sapiens
Database: Harmonizome dataset GO Molecular Function Annotations 2023
Description: Providing the environmental signal that initiates the directed movement of a motile cell or organism towards a higher concentration of that signal. (Gene Ontology, GO_0042056)
Link: http://amigo.geneontology.org/amigo/term/GO:0042056
Set type: molecular function
Association: gene-molecular function associations from curated gene annotations
Measurement: association by literature curation

Genes (36):
AMH, BMP4, CCL15, CCL16, CCL3, CCL5, COLEC10, CX3CL1, CXCL10, DEFB103A, DEFB104A, DEFB109B, DEFB110, DEFB114, DEFB130A, DEFB133, DEFB4A, FGF10, FGF2, FGF7, GDNF, GPNMB, HGF, HMGB1, HMGB2,
LGALS3, LOC100133267, MEN1, NTF3, PDGFB, PGF, S100A4, VEGFA, VEGFB, VEGFC, VEGFD
